# HTR2A-AS1

Organism: Homo sapiens
Source: Enrichr library lncHUB lncRNA Co-Expression
Set type: genes whose expression correlates most with the named gene across public RNA-seq samples
Resource: https://amp.pharm.mssm.edu/lnchub/

Genes (100):
PLGLB2, HPX, F9, CYP2C9, RDH16, DHODH, HP, CYP2C8, PROZ, ADH4, LEAP2, SLC25A47, SERPINA10, ITIH4, OIT3, NR1I3, ACSM5, CYP3A43, HAAO, CFHR2, SLCO1B1, CA5A, APOC4, C6, DPYS,
UROC1, RIDA, F11, CPN2, SARDH, HGFAC, CPB2, CYP4F2, KLKB1, GYS2, OTC, ADH6, PIPOX, DAO, C8A, FTCD, CFHR4, ARID3C, C17orf100, TTPA, SLC10A1, IL27, AFM, SERPINA4, AKR1D1,
APOF, SLC22A1, SAA4, GCKR, MBL2, MAT1A, CYP2B6, ITIH1, SLC2A2, SLC27A5, PON3, CYP2C19, NAT2, SLC13A5, ADH1A, SPRYD4, SERPINA11, AGMO, ANGPTL3, SLC22A10, CIDEB, PLGLB1, C8B, UGT2B10, A1BG,
ASPDH, UPB1, CYP4A11, MASP2, CYP4A22, HSD17B6, INHBC, HPR, PXMP2, PON1, APOA5, C9, LPA, PLG, CYP8B1, LCAT, HAO1, F12, ANG, HSD17B13, PROC, TTC36, ACOT12, TFR2, APOC3
